Organism: Homo sapiens
Source: Harmonizome dataset GeneRIF Biological Term Annotations
Set type: biological term
Association: gene-biological term associations from literature-supported statements describing functions of genes
Measurement: association by literature curation

Genes (82):
- ABCC1 (ATP binding cassette subfamily C member 1 (ABCC1 blood group))
- ABCG2 (ATP binding cassette subfamily G member 2 (JR blood group))
- ACTA1 (actin alpha 1, skeletal muscle)
- ADAMTS13 (ADAM metallopeptidase with thrombospondin type 1 motif 13)
- AKT1 (AKT serine/threonine kinase 1)
- APOE (apolipoprotein E)
- APP (amyloid beta precursor protein)
- AQP3 (aquaporin 3 (Gill blood group))
- AREG (amphiregulin)
- ATM (ATM serine/threonine kinase)
- BRCA1 (BRCA1 DNA repair associated)
- CAPN1 (calpain 1)
- CAPN3 (calpain 3)
- CCL21 (C-C motif chemokine ligand 21)
- CCN2 (cellular communication network factor 2)
- CD34 (CD34 molecule)
- CD38 (CD38 molecule)
- CD53 (CD53 molecule)
- CDC20 (cell division cycle 20)
- CELA1 (chymotrypsin like elastase 1)
- CHEK2 (checkpoint kinase 2)
- CHIT1 (chitinase 1)
- CPB2 (carboxypeptidase B2)
- CPT2 (carnitine palmitoyltransferase 2)
- CRP (C-reactive protein)
- CXCL13 (C-X-C motif chemokine ligand 13)
- CYP3A5 (cytochrome P450 family 3 subfamily A member 5)
- DMPK (DM1 protein kinase)
- EGF (epidermal growth factor)
- ELAVL1 (ELAV like RNA binding protein 1)
- ERCC1 (ERCC excision repair 1, endonuclease non-catalytic subunit)
- ERCC3 (ERCC excision repair 3, TFIIH core complex helicase subunit)
- EZR (ezrin)
- F5 (coagulation factor V)
- FECH (ferrochelatase)
- FMR1 (fragile X messenger ribonucleoprotein 1)
- GABRE (gamma-aminobutyric acid type A receptor subunit epsilon)
- GBA1 (glucosylceramidase beta 1)
- GJA1 (gap junction protein alpha 1)
- GRIN1 (glutamate ionotropic receptor NMDA type subunit 1)
- GSTP1 (glutathione S-transferase pi 1)
- HAMP (hepcidin antimicrobial peptide)
- HFE (homeostatic iron regulator)
- HSPA1A (heat shock protein family A (Hsp70) member 1A)
- ICAM1 (intercellular adhesion molecule 1)
- IDH1 (isocitrate dehydrogenase (NADP(+)) 1)
- IGF1 (insulin like growth factor 1)
- IL10 (interleukin 10)
- IL12B (interleukin 12B)
- IL13 (interleukin 13)
- IL6 (interleukin 6)
- ITGB2 (integrin subunit beta 2)
- ITGB3 (integrin subunit beta 3)
- JAK2 (Janus kinase 2)
- KCNH2 (potassium voltage-gated channel subfamily H member 2)
- KL (klotho)
- KRAS (KRas proto-oncogene, GTPase)
- MTHFR (methylenetetrahydrofolate reductase)
- MYH2 (myosin heavy chain 2)
- MYOD1 (myogenic differentiation 1)
- NAT1 (N-acetyltransferase 1)
- NPPB (natriuretic peptide B)
- NR1I2 (nuclear receptor subfamily 1 group I member 2)
- PDK1 (pyruvate dehydrogenase kinase 1)
- PIN1 (peptidylprolyl cis/trans isomerase, NIMA-interacting 1)
- PROZ (protein Z, vitamin K dependent plasma glycoprotein)
- RB1 (RB transcriptional corepressor 1)
- S100A7 (S100 calcium binding protein A7)
- SCN4A (sodium voltage-gated channel alpha subunit 4)
- SFN (stratifin)
- SHBG (sex hormone binding globulin)
- SLC25A4 (solute carrier family 25 member 4)
- SLC45A2 (solute carrier family 45 member 2)
- SPAST (spastin)
- STAT5A (signal transducer and activator of transcription 5A)
- STAT5B (signal transducer and activator of transcription 5B)
- TCF7L2 (transcription factor 7 like 2)
- TG (thyroglobulin)
- TGFA (transforming growth factor alpha)
- TNF (tumor necrosis factor)
- TYMS (thymidylate synthetase)
- VEGFA (vascular endothelial growth factor A)

Gene list: below
